# interleukin-34-mediated signaling pathway

Organism: Macaca mulatta
Source: Gene Ontology annotations
Aspect: biological process
Evidence codes: IEA electronic annotation

The series of molecular signals initiated by interleukin-34 binding to its receptor on the surface of a target cell, and ending with the regulation of a downstream cellular process, e.g. transcription.

Genes annotated directly (3):
- IL34 (interleukin 34): involved in, IEA
- MAPK1 (mitogen-activated protein kinase 1): involved in, IEA
- MAPK3 (mitogen-activated protein kinase 3): involved in, IEA

Identifier: GO:0061514
Parent terms: is a cytokine-mediated signaling pathway
